Phenotype: chemical compound accumulation: increased (iron atom)
Species: Saccharomyces cerevisiae S288C
Database: Saccharomyces Genome Database phenotype annotations
Parent terms: is a chemical compound accumulation: increased

Genes whose perturbation gives this phenotype (5):
- ERG29 (Erg29p): conditional, classical genetics, elevated temperature (37°C), accumulate more iron from the culture medium while mitochondrial iron content is decreased PMID:23892078
- MTM1 (Mtm1p): null, classical genetics, dramatic increase in cellular iron levels relative to wt; partially reduced by treatment with zinc s PMID:33872833
- SLT2 (mitogen-activated serine/threonine-protein kinase SLT2): null, classical genetics, significant increase in iron concentration relative to wt PMID:33549702
- SDO1 (guanine nucleotide exchange factor SDO1): null, classical genetics, accumulates 3-fold higher levels of iron relieve to wt; treatment with iron chelator BPS or deletion PMID:32944219
- GRX5 (monothiol glutaredoxin GRX5): null, classical genetics, 6-fold increased in total cellular iron PMID:11950925
